dynein-driven meiotic oscillatory nuclear movement
Rattus norvegicus, Gene Ontology annotations

Oscillatory movement of the nucleus involved in meiosis I. This oscillatory movement is led by an astral microtubule array emanating from the spindle pole body, and driven by the microtubule motor cytoplasmic dynein.

Identifier: GO:0030989
Synonyms: HNM; horsetail movement; horsetail nuclear movement
Parent terms: is a nuclear migration along microtubule; is a meiotic cell cycle process; part of meiosis I
Aspect: biological process
Evidence codes: ISO sequence orthology

Genes annotated directly: involved in, ISO (11):
- Actb (actin, beta)
- Actr10 (actin related protein 10)
- Actr1a (actin related protein 1A)
- Capza1 (capping actin protein of muscle Z-line subunit alpha 1)
- Capzb (capping actin protein of muscle Z-line subunit beta)
- Dctn1 (dynactin subunit 1)
- Dctn2 (dynactin subunit 2)
- Dctn3 (dynactin subunit 3)
- Dctn4 (dynactin subunit 4)
- Dctn5 (dynactin subunit 5)
- Dctn6 (dynactin subunit 6)
